Organism: Homo sapiens
Source: miEAA, GO Annotations indirect mature

microRNAs (811):
hsa-miR-625-5p, hsa-miR-4253, hsa-miR-3927-3p, hsa-miR-3074-3p, hsa-miR-5680, hsa-miR-4304, hsa-miR-548ay-5p, hsa-miR-4753-5p, hsa-miR-5583-5p, hsa-miR-4802-3p, hsa-miR-6740-3p, hsa-miR-612, hsa-miR-885-5p, hsa-miR-7113-5p, hsa-miR-615-3p, hsa-miR-193a-3p, hsa-miR-548at-5p, hsa-miR-5586-3p, hsa-miR-27b-3p, hsa-miR-519d-3p, hsa-miR-4478, hsa-miR-6873-3p, hsa-miR-5685, hsa-miR-3185, hsa-miR-4470,
hsa-miR-379-5p, hsa-miR-4774-5p, hsa-miR-16-2-3p, hsa-miR-5094, hsa-miR-345-3p, hsa-miR-548ah-3p, hsa-miR-153-5p, hsa-miR-3121-3p, hsa-miR-548y, hsa-miR-6755-5p, hsa-miR-18a-5p, hsa-miR-3975, hsa-miR-1265, hsa-miR-1260b, hsa-miR-26a-1-3p, hsa-miR-6768-3p, hsa-miR-301a-5p, hsa-miR-651-5p, hsa-miR-671-5p, hsa-miR-590-3p, hsa-miR-7112-5p, hsa-miR-142-5p, hsa-miR-5571-5p, hsa-miR-6817-5p, hsa-miR-589-3p,
hsa-miR-199a-5p, hsa-miR-548d-3p, hsa-miR-1185-2-3p, hsa-miR-181a-5p, hsa-miR-223-3p, hsa-miR-30a-5p, hsa-miR-4685-3p, hsa-miR-4799-5p, hsa-miR-7973, hsa-miR-6887-3p, hsa-miR-4262, hsa-miR-889-5p, hsa-let-7f-2-3p, hsa-miR-548ak, hsa-miR-144-3p, hsa-miR-146a-5p, hsa-miR-4508, hsa-miR-489-3p, hsa-miR-4695-3p, hsa-miR-7977, hsa-miR-6835-5p, hsa-miR-21-5p, hsa-miR-32-3p, hsa-miR-6794-5p, hsa-miR-548au-5p,
hsa-miR-3190-3p, hsa-miR-7162-5p, hsa-miR-519d-5p, hsa-miR-1266-5p, hsa-miR-24-3p, hsa-miR-758-3p, hsa-miR-338-3p, hsa-miR-548ac, hsa-miR-105-5p, hsa-miR-876-3p, hsa-miR-211-5p, hsa-miR-219b-3p, hsa-miR-6862-3p, hsa-miR-205-5p, hsa-miR-6728-3p, hsa-miR-520d-5p, hsa-miR-192-3p, hsa-let-7b-5p, hsa-miR-5010-3p, hsa-miR-548ap-3p, hsa-miR-6753-5p, hsa-miR-4734, hsa-miR-548c-5p, hsa-miR-604, hsa-miR-4471,
hsa-miR-4748, hsa-miR-509-3-5p, hsa-miR-7108-5p, hsa-miR-6089, hsa-miR-148b-3p, hsa-miR-203b-3p, hsa-miR-1912-3p, hsa-miR-376a-2-5p, hsa-miR-92a-1-5p, hsa-miR-6837-5p, hsa-miR-3129-3p, hsa-miR-6511a-5p, hsa-miR-548as-5p, hsa-miR-148a-3p, hsa-miR-548aq-5p, hsa-let-7f-1-3p, hsa-miR-208a-3p, hsa-miR-4653-5p, hsa-miR-449a, hsa-miR-141-5p, hsa-miR-4666a-5p, hsa-miR-3117-3p, hsa-miR-3123, hsa-miR-19b-1-5p, hsa-miR-1229-3p,
hsa-let-7a-3p, hsa-miR-122b-5p, hsa-miR-3158-5p, hsa-miR-7-5p, hsa-miR-378a-5p, hsa-miR-140-3p, hsa-miR-1538, hsa-miR-155-3p, hsa-miR-92b-3p, hsa-miR-4722-5p, hsa-miR-384, hsa-miR-4319, hsa-miR-539-5p, hsa-miR-4680-5p, hsa-miR-548d-5p, hsa-miR-4418, hsa-miR-195-3p, hsa-miR-30d-5p, hsa-miR-543, hsa-miR-3609, hsa-miR-607, hsa-miR-1296-3p, hsa-miR-5589-5p, hsa-miR-4295, hsa-miR-4433a-3p,
hsa-miR-5681b, hsa-miR-4324, hsa-miR-1910-3p, hsa-miR-656-3p, hsa-miR-888-5p, hsa-miR-15b-5p, hsa-miR-6079, hsa-miR-29b-3p, hsa-miR-1295b-5p, hsa-miR-513c-3p, hsa-miR-150-3p, hsa-miR-4490, hsa-miR-514a-5p, hsa-miR-4476, hsa-miR-6815-3p, hsa-miR-4732-3p, hsa-miR-548c-3p, hsa-miR-654-3p, hsa-miR-421, hsa-miR-4499, hsa-miR-574-3p, hsa-miR-7849-3p, hsa-miR-20a-5p, hsa-miR-4290, hsa-miR-3666,
hsa-miR-5585-3p, hsa-miR-216a-5p, hsa-miR-6795-5p, hsa-miR-935, hsa-miR-3190-5p, hsa-miR-642b-3p, hsa-let-7c-3p, hsa-miR-20b-3p, hsa-miR-382-3p, hsa-miR-488-3p, hsa-miR-190a-3p, hsa-miR-17-3p, hsa-miR-181b-5p, hsa-miR-7113-3p, hsa-miR-505-3p, hsa-miR-520h, hsa-miR-4251, hsa-miR-4769-3p, hsa-miR-4432, hsa-miR-7110-3p, hsa-miR-373-3p, hsa-miR-4765, hsa-miR-6747-3p, hsa-miR-32-5p, hsa-miR-875-5p,
hsa-miR-4430, hsa-miR-223-5p, hsa-miR-146a-3p, hsa-miR-6772-3p, hsa-miR-4524a-3p, hsa-miR-3941, hsa-miR-3920, hsa-miR-92a-3p, hsa-miR-424-5p, hsa-miR-4311, hsa-miR-6823-5p, hsa-miR-130a-3p, hsa-miR-8055, hsa-miR-3183, hsa-miR-362-3p, hsa-miR-1180-5p, hsa-miR-449c-5p, hsa-miR-126-5p, hsa-miR-5011-5p, hsa-miR-132-3p, hsa-miR-496, hsa-miR-22-3p, hsa-miR-4447, hsa-miR-4733-3p, hsa-miR-3188,
hsa-miR-1298-5p, hsa-miR-497-3p, hsa-miR-3192-3p, hsa-miR-500a-5p, hsa-miR-4758-5p, hsa-let-7c-5p, hsa-miR-509-5p, hsa-miR-4528, hsa-miR-3662, hsa-miR-1180-3p, hsa-miR-6792-3p, hsa-miR-4533, hsa-miR-204-5p, hsa-miR-323a-3p, hsa-miR-6858-5p, hsa-miR-4274, hsa-miR-6760-3p, hsa-miR-138-1-3p, hsa-miR-4684-5p, hsa-miR-548h-5p, hsa-miR-96-5p, hsa-miR-208b-3p, hsa-miR-6749-3p, hsa-miR-4474-5p, hsa-miR-6511b-3p,
hsa-miR-3973, hsa-miR-142-3p, hsa-miR-548ad-5p, hsa-miR-3908, hsa-miR-6893-5p, hsa-miR-186-5p, hsa-miR-335-5p, hsa-miR-320a-3p, hsa-miR-595, hsa-miR-625-3p, hsa-miR-4481, hsa-miR-605-3p, hsa-miR-501-5p, hsa-let-7g-3p, hsa-miR-3529-5p, hsa-miR-3157-5p, hsa-miR-2467-5p, hsa-miR-3151-3p, hsa-miR-18b-5p, hsa-miR-4668-3p, hsa-miR-4423-3p, hsa-miR-520g-3p, hsa-miR-8063, hsa-miR-4472, hsa-miR-590-5p,
hsa-miR-1238-5p, hsa-miR-6783-5p, hsa-miR-641, hsa-miR-2392, hsa-miR-4689, hsa-miR-532-3p, hsa-miR-660-3p, hsa-miR-101-3p, hsa-miR-548o-5p, hsa-miR-4700-3p, hsa-miR-215-5p, hsa-miR-6867-5p, hsa-miR-6864-5p, hsa-miR-526b-3p, hsa-miR-30b-5p, hsa-miR-6747-5p, hsa-miR-455-3p, hsa-miR-135b-3p, hsa-miR-4255, hsa-miR-4303, hsa-miR-6822-5p, hsa-miR-1537-5p, hsa-miR-4306, hsa-miR-8083, hsa-miR-539-3p,
hsa-miR-302f, hsa-miR-198, hsa-miR-324-3p, hsa-miR-4501, hsa-miR-6876-5p, hsa-miR-6870-3p, hsa-miR-3915, hsa-miR-873-5p, hsa-miR-181c-5p, hsa-miR-1297, hsa-miR-3664-5p, hsa-miR-326, hsa-miR-3179, hsa-miR-448, hsa-miR-4714-5p, hsa-miR-342-3p, hsa-miR-185-5p, hsa-miR-6769b-3p, hsa-miR-8485, hsa-miR-15a-5p, hsa-miR-2113, hsa-miR-5692a, hsa-miR-130b-5p, hsa-miR-26a-5p, hsa-miR-4759,
hsa-miR-30e-5p, hsa-miR-484, hsa-miR-29b-1-5p, hsa-miR-548aa, hsa-miR-1258, hsa-miR-4728-3p, hsa-miR-192-5p, hsa-miR-519c-3p, hsa-miR-6512-5p, hsa-miR-4258, hsa-miR-507, hsa-miR-4789-5p, hsa-miR-6817-3p, hsa-miR-520c-3p, hsa-miR-6499-3p, hsa-miR-4690-3p, hsa-miR-664a-3p, hsa-miR-182-5p, hsa-miR-425-5p, hsa-miR-3128, hsa-miR-4500, hsa-miR-4768-3p, hsa-miR-555, hsa-miR-106a-5p, hsa-miR-4783-3p,
hsa-miR-4327, hsa-miR-373-5p, hsa-miR-3667-3p, hsa-miR-708-5p, hsa-miR-3692-3p, hsa-miR-423-3p, hsa-miR-219a-1-3p, hsa-miR-4724-3p, hsa-miR-7111-3p, hsa-miR-124-3p, hsa-miR-3160-3p, hsa-miR-466, hsa-miR-331-3p, hsa-miR-203a-3p, hsa-miR-2861, hsa-miR-7109-5p, hsa-miR-451b, hsa-miR-5006-5p, hsa-miR-561-5p, hsa-miR-4775, hsa-miR-548as-3p, hsa-miR-6516-5p, hsa-miR-450a-5p, hsa-miR-3924, hsa-miR-571,
hsa-miR-628-5p, hsa-miR-4487, hsa-miR-4704-3p, hsa-miR-3124-3p, hsa-miR-196a-3p, hsa-miR-7158-3p, hsa-miR-98-5p, hsa-miR-27a-3p, hsa-miR-548i, hsa-miR-583, hsa-miR-126-3p, hsa-miR-5589-3p, hsa-miR-4524b-3p, hsa-miR-1976, hsa-miR-10a-5p, hsa-miR-6805-5p, hsa-miR-1322, hsa-miR-580-3p, hsa-miR-3196, hsa-miR-369-3p, hsa-miR-328-3p, hsa-miR-769-5p, hsa-miR-5590-3p, hsa-miR-2053, hsa-miR-608,
hsa-miR-7853-5p, hsa-miR-3938, hsa-miR-4651, hsa-miR-557, hsa-miR-6838-5p, hsa-miR-6799-5p, hsa-miR-6737-5p, hsa-miR-125b-5p, hsa-miR-548j-5p, hsa-miR-4455, hsa-miR-3187-5p, hsa-miR-3618, hsa-miR-6762-3p, hsa-miR-138-5p, hsa-miR-486-3p, hsa-miR-4731-5p, hsa-miR-128-3p, hsa-miR-200a-5p, hsa-miR-7106-5p, hsa-miR-4732-5p, hsa-miR-127-5p, hsa-miR-29c-3p, hsa-miR-8062, hsa-miR-519b-3p, hsa-miR-2681-5p,
hsa-miR-1277-5p, hsa-miR-559, hsa-miR-3613-3p, hsa-miR-107, hsa-miR-34a-3p, hsa-miR-1247-3p, hsa-miR-6812-5p, hsa-miR-30c-1-3p, hsa-miR-93-5p, hsa-miR-3170, hsa-miR-520a-5p, hsa-miR-548t-5p, hsa-miR-548ab, hsa-miR-297, hsa-miR-7702, hsa-miR-4649-3p, hsa-miR-645, hsa-miR-512-5p, hsa-miR-516b-3p, hsa-miR-1304-3p, hsa-miR-1205, hsa-miR-1324, hsa-miR-4433b-3p, hsa-miR-548e-5p, hsa-miR-7515,
hsa-miR-488-5p, hsa-miR-1185-1-3p, hsa-miR-4641, hsa-miR-5009-3p, hsa-miR-4652-3p, hsa-miR-7114-3p, hsa-miR-145-5p, hsa-miR-339-5p, hsa-miR-891a-3p, hsa-miR-3622b-3p, hsa-miR-574-5p, hsa-miR-149-5p, hsa-miR-6856-3p, hsa-miR-548k, hsa-miR-4669, hsa-miR-4745-3p, hsa-miR-1-5p, hsa-miR-7160-3p, hsa-miR-670-5p, hsa-miR-374b-5p, hsa-miR-4693-5p, hsa-miR-130b-3p, hsa-miR-2115-5p, hsa-miR-520f-5p, hsa-miR-224-5p,
hsa-miR-548am-5p, hsa-miR-4282, hsa-miR-296-3p, hsa-miR-433-3p, hsa-miR-548n, hsa-miR-375-3p, hsa-miR-548w, hsa-miR-195-5p, hsa-miR-2682-5p, hsa-miR-6784-3p, hsa-miR-623, hsa-miR-4755-3p, hsa-miR-6805-3p, hsa-miR-29a-5p, hsa-miR-3619-5p, hsa-miR-548bb-3p, hsa-miR-4642, hsa-miR-4766-3p, hsa-miR-1256, hsa-miR-4723-3p, hsa-miR-6782-3p, hsa-miR-548ae-3p, hsa-miR-4486, hsa-miR-4667-3p, hsa-miR-33a-5p,
hsa-miR-7162-3p, hsa-miR-450b-5p, hsa-miR-3680-3p, hsa-miR-5691, hsa-miR-605-5p, hsa-miR-877-3p, hsa-miR-4505, hsa-miR-516a-3p, hsa-miR-6819-5p, hsa-miR-155-5p, hsa-let-7d-5p, hsa-miR-5572, hsa-miR-4789-3p, hsa-miR-4999-5p, hsa-miR-3180-5p, hsa-miR-19b-2-5p, hsa-miR-19a-5p, hsa-miR-4787-3p, hsa-miR-6842-3p, hsa-miR-4428, hsa-miR-6885-3p, hsa-miR-544a, hsa-miR-5006-3p, hsa-miR-548l, hsa-miR-34b-5p,
hsa-miR-4699-5p, hsa-miR-548ae-5p, hsa-miR-129-5p, hsa-let-7f-5p, hsa-miR-624-3p, hsa-miR-491-5p, hsa-miR-1202, hsa-miR-506-5p, hsa-miR-4664-5p, hsa-miR-497-5p, hsa-miR-4718, hsa-miR-342-5p, hsa-miR-519a-3p, hsa-miR-891b, hsa-miR-6730-5p, hsa-miR-548t-3p, hsa-miR-567, hsa-miR-3921, hsa-miR-3919, hsa-miR-4318, hsa-miR-4284, hsa-miR-301a-3p, hsa-miR-6818-5p, hsa-miR-3169, hsa-miR-215-3p,
hsa-miR-4465, hsa-miR-6860, hsa-miR-454-3p, hsa-miR-6884-5p, hsa-miR-194-5p, hsa-miR-3685, hsa-miR-548ar-5p, hsa-miR-6798-5p, hsa-miR-6727-3p, hsa-miR-6828-5p, hsa-miR-6507-3p, hsa-miR-5787, hsa-miR-98-3p, hsa-miR-548h-3p, hsa-miR-3529-3p, hsa-miR-1185-5p, hsa-miR-383-3p, hsa-miR-378g, hsa-miR-324-5p, hsa-miR-3173-3p, hsa-miR-377-3p, hsa-miR-3177-5p, hsa-miR-8065, hsa-miR-6809-5p, hsa-miR-765,
hsa-miR-26b-5p, hsa-miR-5692b, hsa-miR-30a-3p, hsa-miR-34a-5p, hsa-miR-4755-5p, hsa-miR-4662a-5p, hsa-miR-410-3p, hsa-miR-376a-5p, hsa-miR-1182, hsa-miR-4469, hsa-miR-4435, hsa-miR-8064, hsa-miR-18a-3p, hsa-miR-3652, hsa-miR-4451, hsa-miR-181d-5p, hsa-miR-4495, hsa-miR-4703-5p, hsa-miR-301b-5p, hsa-miR-596, hsa-miR-31-5p, hsa-miR-1-3p, hsa-miR-151a-3p, hsa-miR-4644, hsa-miR-137-3p,
hsa-miR-1305, hsa-miR-548bb-5p, hsa-miR-3163, hsa-miR-548az-5p, hsa-miR-548b-5p, hsa-miR-3940-3p, hsa-miR-3668, hsa-miR-214-3p, hsa-miR-6778-3p, hsa-miR-1252-3p, hsa-miR-4743-3p, hsa-miR-3972, hsa-miR-4766-5p, hsa-miR-23a-3p, hsa-miR-4518, hsa-miR-6883-3p, hsa-miR-17-5p, hsa-miR-3622a-3p, hsa-miR-3918, hsa-let-7g-5p, hsa-miR-4691-3p, hsa-miR-4463, hsa-miR-4698, hsa-miR-329-3p, hsa-miR-3144-3p,
hsa-miR-6830-5p, hsa-miR-16-5p, hsa-miR-217-5p, hsa-miR-548j-3p, hsa-miR-609, hsa-miR-1200, hsa-miR-203a-5p, hsa-miR-524-5p, hsa-miR-222-3p, hsa-miR-3182, hsa-miR-548ap-5p, hsa-miR-8059, hsa-miR-449b-5p, hsa-miR-6734-3p, hsa-miR-218-5p, hsa-miR-544b, hsa-miR-5008-5p, hsa-miR-6891-5p, hsa-miR-940, hsa-miR-6511a-3p, hsa-miR-4325, hsa-miR-513a-3p, hsa-miR-6806-5p, hsa-miR-9-5p, hsa-miR-4287,
hsa-miR-4793-3p, hsa-miR-485-5p, hsa-miR-200c-5p, hsa-miR-370-3p, hsa-miR-874-5p, hsa-miR-4735-3p, hsa-miR-133b, hsa-miR-1278, hsa-miR-4803, hsa-miR-374a-5p, hsa-miR-20b-5p, hsa-miR-4784, hsa-miR-181a-2-3p, hsa-let-7a-2-3p, hsa-miR-371b-5p, hsa-miR-3688-5p, hsa-miR-3606-3p, hsa-miR-140-5p, hsa-miR-548aq-3p, hsa-miR-1285-3p, hsa-miR-1294, hsa-miR-485-3p, hsa-miR-548x-3p, hsa-miR-6831-5p, hsa-miR-6499-5p,
hsa-miR-3178, hsa-miR-8054, hsa-miR-7155-5p, hsa-miR-3617-5p, hsa-miR-581, hsa-miR-4316, hsa-miR-4668-5p, hsa-miR-652-3p, hsa-miR-3613-5p, hsa-miR-642a-3p, hsa-miR-95-5p, hsa-miR-5089-3p, hsa-miR-299-5p, hsa-miR-558, hsa-miR-429, hsa-miR-4708-3p, hsa-miR-4722-3p, hsa-miR-106b-5p, hsa-miR-548av-5p, hsa-miR-183-3p, hsa-miR-6781-5p, hsa-miR-548aj-3p, hsa-miR-153-3p, hsa-miR-4464, hsa-miR-425-3p,
hsa-miR-3162-3p, hsa-miR-6807-3p, hsa-miR-548u, hsa-miR-6885-5p, hsa-miR-6887-5p, hsa-miR-6795-3p, hsa-miR-200b-3p, hsa-miR-6855-5p, hsa-miR-7161-5p, hsa-miR-4458, hsa-miR-4685-5p, hsa-miR-19b-3p, hsa-miR-548ah-5p, hsa-miR-219a-2-3p, hsa-miR-329-5p, hsa-miR-494-3p, hsa-miR-8070, hsa-miR-744-5p, hsa-miR-6808-5p, hsa-miR-548am-3p, hsa-miR-7854-3p, hsa-miR-6750-5p, hsa-miR-3942-5p, hsa-miR-34c-5p, hsa-miR-145-3p,
hsa-miR-647, hsa-miR-330-5p, hsa-miR-653-5p, hsa-miR-576-3p, hsa-miR-3929, hsa-miR-3148, hsa-miR-4634, hsa-miR-5193, hsa-miR-761, hsa-miR-548z, hsa-miR-328-5p, hsa-miR-6134, hsa-miR-3149, hsa-miR-143-3p, hsa-let-7e-5p, hsa-miR-5692c, hsa-miR-3910, hsa-miR-30c-5p, hsa-miR-3191-5p, hsa-miR-525-5p, hsa-miR-4796-3p, hsa-miR-548a-5p, hsa-miR-561-3p, hsa-miR-6730-3p, hsa-miR-103a-3p,
hsa-miR-7159-5p, hsa-miR-6165, hsa-miR-498-5p, hsa-miR-106b-3p, hsa-miR-3928-3p, hsa-miR-25-3p, hsa-miR-34c-3p, hsa-miR-106a-3p, hsa-miR-1208, hsa-miR-877-5p, hsa-miR-210-3p, hsa-miR-4474-3p, hsa-miR-562, hsa-miR-4691-5p, hsa-miR-3202, hsa-miR-5580-3p, hsa-miR-150-5p, hsa-miR-6083, hsa-miR-193b-3p, hsa-miR-4517, hsa-let-7b-3p, hsa-miR-603, hsa-miR-301b-3p, hsa-miR-5189-5p, hsa-miR-4279,
hsa-miR-23b-3p, hsa-miR-200a-3p, hsa-miR-892b, hsa-miR-6832-3p, hsa-let-7a-5p, hsa-miR-6867-3p, hsa-miR-3120-3p, hsa-miR-221-3p, hsa-miR-5681a, hsa-miR-4750-3p, hsa-miR-1911-3p, hsa-miR-499a-5p, hsa-miR-4666a-3p, hsa-miR-23b-5p, hsa-miR-4745-5p, hsa-miR-6808-3p, hsa-miR-3664-3p, hsa-miR-1184, hsa-miR-7703, hsa-miR-1183, hsa-miR-3150b-3p, hsa-miR-889-3p, hsa-miR-200c-3p, hsa-miR-199b-5p, hsa-miR-4717-5p,
hsa-miR-1226-3p, hsa-miR-1301-3p, hsa-miR-616-5p, hsa-miR-3922-5p, hsa-miR-675-3p, hsa-miR-4716-3p, hsa-let-7i-5p, hsa-miR-4795-3p, hsa-miR-5583-3p, hsa-miR-6841-5p, hsa-miR-125a-5p

microRNA set: nuclear receptor binding (GO:0016922)
